Organism: Homo sapiens
Source: Harmonizome dataset GeneRIF Biological Term Annotations
Set type: biological term
Association: gene-biological term associations from literature-supported statements describing functions of genes
Measurement: association by literature curation

Genes (14):
ALOX12 ALOX15 ALOX5 ALOX5AP ARSA ASL IL18 LTA4H LTC4S MSN RDX RTRAF SMARCA2 UGT1A6

Gene list: asa
